# developmental and epileptic encephalopathy 16

Organism: Rattus norvegicus
Source: Alliance of Genome Resources disease annotations
Evidence codes: IEA electronic annotation

A developmental and epileptic encephalopathy characterized by seizure onset in the first weeks or months of life, delayed or regression of psychomotor development, and hypotonia that has material basis in homozygous or compound heterozygous mutation in the TBC1D24 gene on chromosome 16p13.

Associated genes (1):
- Tbc1d24 (TBC1 domain family, member 24): implicated via orthology, IEA based on TBC1D24 (Hsa), Tbc1d24 (Mmu)

Identifier: DOID:0080449
Synonyms: DEE16; early infantile epileptic encephalopathy 16; EIEE16
Parent terms: is a early infantile epileptic encephalopathy; is a autosomal recessive disease; is a developmental and epileptic encephalopathy
